# positive regulation of DNA replication (GO:0045740)

Organism: Rattus norvegicus
Source: miEAA, GO Annotations indirect mature

microRNAs (3):
rno-miR-34a-5p, rno-miR-350, rno-miR-124-3p
